calcium channel regulator activity (GO:0005246)
Caenorhabditis elegans, WormEnrichr library GO Molecular Function AutoRIF Predicted zscore

Set type: genes predicted for the term from their co-expression with genes already linked to it

Genes (200):
aat-5, abts-3, ace-2, acy-1, acy-3, aex-3, amt-3, arcp-1, atgp-1, atln-2, B0198.3, bam-2, bug-1, C26D10.6, C34F6.10, cab-1, camt-1, cca-1, ccb-1, cdh-1, cdka-1, ceh-18, cest-19, cfi-1, che-12,
che-3, ckr-2, cla-1, clip-1, cpna-5, daf-5, dep-1, dgk-1, dgk-3, dgk-5, DH11.5, dlk-1, dmsr-1, dmsr-8, dop-5, dyc-1, dyn-1, eat-4, egl-10, egl-19, egl-2, egl-8, exc-5, exc-7, exp-2,
F10E7.9, F21D12.3, F28C1.3, F28E10.1, F32B5.7, F54G2.1, fln-2, fmil-1, frm-3, gap-1, gar-2, gbb-1, gbb-2, gfrl-1, glc-3, gpa-7, gpcp-1, grk-2, H10E21.5, H11E01.3, hda-4, hif-1, hlh-30, ida-1, ilcr-1,
inx-1, jac-1, jip-1, jnk-1, jph-1, K05F1.6, K09F5.6, kcc-2, kcnl-1, kin-1, kin-2, kin-29, klp-4, lad-2, lec-3, lev-10, lfi-1, lgc-39, lim-9, lin-14, lin-2, lin-59, madd-4, marc-5, max-1,
mfsd-6, mgl-2, mgl-3, mig-39, mpz-1, mrp-1, nca-2, ncx-2, ncx-4, nep-11, nep-21, nep-26, nhr-1, nhr-157, nhr-88, nlg-1, nlr-1, nrsn-1, nrx-1, olrn-1, pde-1, pde-4, pdfr-1, pef-1, pitp-1,
plc-1, plx-2, ptl-1, ptp-1, ptp-3, qui-1, rbf-1, rgs-6, rhgf-1, rig-3, rimb-1, rpm-1, rpy-1, sad-1, saeg-1, seb-3, sem-4, shl-1, sipa-1, slo-1, sma-9, spv-1, syd-1, syg-1, T12A7.2,
T13H5.1, T23F2.2, T28D6.4, T28D6.5, tax-6, tba-5, tmc-1, tom-1, tpa-1, trk-1, trp-1, trp-2, tub-2, twk-2, unc-1, unc-10, unc-103, unc-104, unc-13, unc-14, unc-16, unc-18, unc-2, unc-36, unc-41,
unc-43, unc-44, unc-49, unc-53, unc-64, unc-68, unc-7, unc-70, unc-73, unc-77, unc-79, unc-80, unc-82, unc-9, wdfy-3, wdr-62, xbx-5, Y43F8C.3, Y54G2A.26, Y64G10A.7, Y9C2UA.1, ZC581.9, zfh-2, ZK265.7, zoo-1
